VSX2 (visual system homeobox 2)
Homo sapiens, ChIP-Atlas target genes

Method: ChIP-seq peaks within 5 kb of the transcription start site, averaged over public experiments; at most 1,000 genes are listed

Genes ranked by mean peak score (1000):
MTRNR2L2, MSH3, DHFR, MTRNR2L1, RP1L1, OPA3, ATP5F1B, MTRNR2L8, MIGA2, LMBR1, SP1, KHSRP, TDRKH, H2AZ2, ZNF668, HNRNPC, TLE3, FRG2C, PPIL1, C6orf89, NGDN, TMEM107, ELAVL3, MAMSTR, ZBTB3,
EPHA1, EIF3D, CS, SUN5, BPIFB2, USP1, SIRT4, TOMM40, PPP4R3B, SEZ6L2, ASPHD1, PPM1K, PCYOX1L, MRPS18B, TRMT112, PRDX5, RUFY3, MAP3K3, TMEM38A, SMIM7, GOLGA8B, ALKBH5, ZNF571, ZNF540, TMEM218,
COPZ1, YJU2, NBEAL2, CCDC12, ASB6, STT3A, P2RX6, LUC7L2, FMC1-LUC7L2, FMC1, ACTR1B, DHDDS, DUX4, STAM, ZNF473, VRK3, MTMR4, HSD17B1, CCNT1, SPTLC2, SHBG, FXR2, TBL1X, GOLGA4, NBEA,
MAB21L1, VPS72, WDHD1, SOCS4, FRG2, VPS33B, PPP1R37, STAP2, MPND, PCARE, FDPS, MAP3K7CL, CCT8, NFIL3, THAP1, VTN, SHF, SARM1, TUBB, MDC1, SFR1, EIF2B5, SLC2A8, ALG10, MPV17L2,
OR10AD1, MINDY2, GSK3A, DMAP1, PRPF3, LRCH4, FBXO24, DUSP23, DEXI, CLEC16A, BCAT1, SF3B5, TBC1D8, TMEM126B, DLG2, SLC5A12, SPRYD4, ADCK1, CTU1, VANGL1, RGL3, CREBL2, TEPSIN, NDUFAF8, WSB1,
PLXNB2, HAT1, ZNF532, THAP7, ZFHX3, ZNF608, ABCF3, NUDT16, NEU1, IGFBPL1, H2BC4, H2AC6, CSNK1A1, SCAF1, RRAS, INSIG1, GLRX5, GALK2, COPS2, INTS6, FGD4, ISOC2, ARNT, TMEM259, CNN2,
SYNPO, KDM5C, WIPF2, ZNF585B, RBM42, ERCC5, LRRC23, BCAS2, SEL1L, DNAH6, SFXN5, HEXIM2, ZNF555, TUFM, SH2B1, NEURL3, HDGFL2, SETD1B, NIPSNAP1, FBXO44, FBXO2, BMAL1, JOSD1, GTPBP1, SENP2,
EPC2, DOLPP1, DELE1, GPBP1, UTP3, RNF181, MRO, OPA1, BRD4, TRIP10, GPR108, PDIA5, TP53INP2, CCDC59, PNPO, FBXO11, NBEAL1, SP2, CCNG2, CWC22, OR2W5, SUPT20HL2, POLR1H, P4HB, MTUS1,
C10orf143, NDST3, CFAP69, UMAD1, SMDT1, DCTN1, SPAG9, LMAN2L, TRPC4AP, NAT10, PDCL, KATNB1, FABP6, GC, ZBTB32, EIF3L, CACFD1, ANKRD54, TARS1, ILF3, NDUFB5, MRPL47, BORCS5, KBTBD11, RNF10,
COQ5, STARD13, RNF20, KDM4A, ARFGAP2, RPS27, RAB13, OAS1, KPNA6, SLC39A9, POU2F1, ERH, BMPR1B, LIX1, PRADC1, DNAH9, CCT7, TNS2, ZNHIT3, MBD1, PRR13, RAB6A, TM9SF4, DOC2B, STAT1,
DARS2, CENPL, CYB5A, ARMC1, RBM17, PALB2, NRDC, KPNB1, DCTN5, ZFAND6, TIAM1, ING5, CDC34, PITX3, PCDH15, GBF1, TXNDC16, GPR137C, TMEM229B, RPGRIP1, GRK6, PSMD8, MAP2K7, ARID4A, LMO1,
FBXO10, BAHCC1, SIX3, SETX, EIF3F, ELMO2, COG6, ANGPTL2, DAB1, INPP5A, KDM8, TTI2, TOE1, MUTYH, MAGIX, TLE4, GABRR2, CEP97, ZFYVE26, RAD51B, PITPNM2, SPTBN1, PPP2R1A, UBAP1L, PIK3C2A,
TMEM205, CCDC159, NFIB, HSD17B12, H3C2, H2AC4, SMIM20, BTBD10, SMNDC1, PIP4P1, LAPTM4A, RSU1, BRD3, YWHAQ, RETSAT, IMP4, VMA22, ZNF501, YBX1, TUT1, VPS35, OTOA, TUT7, EPB41L4B, BBS5,
TBP, PSMB1, RNF149, PFDN4, PBX2, GPSM3, ARRDC4, SLC30A7, EXTL2, DDX39B, TXNRD1, KCNE2, DDX41, CASQ1, ZFHX4, SPOCK2, ARSG, ZNF853, TTC16, PTRH1, NAA60, MAD2L1BP, GOLGB1, TNRC6B, TMCC1,
MVD, H4C3, H1-6, DEGS1, ZNF681, TRAPPC6A, RPSA2, CADM1, BLOC1S3, ZBTB12, OSGEP, EHMT2, C2, BAX, APEX1, STMN4, SLC24A1, SHISAL1, CNTN5, CHN2, SLC19A4P, RPF2, KAT7, FREM1, FAM110B,
SMARCA4, CYB5B, ZNF493, EVI5L, NEGR1, KISS1, CBFA2T2, USP8, UBE2C, GOLPH3L, RPLP0, GRWD1, KRABD5, DDX52, RFX1, DHTKD1, DARS1, UNC13B, UBE2V1, HGS, HCAR2, ARL16, NXPH4, GOT1, ANO10,
ABHD5, OARD1, NFYA, CRY2, MLEC, CXXC1, TRAPPC4, SPACA6, RPUSD2, RPS25, CCDC32, ZDHHC5, GFRA1, BAIAP2, STAMBP, PPARGC1B, OGDH, WHRN, UBALD2, SDAD1, GFOD1, TCERG1, NUFIP2, USHBP1, SYNGAP1,
KDM6B, DHX9, CUTA, CREBRF, BCL6, BABAM1, PAF1, PDCD4, GARS1, GABARAPL2, CPLX4, BORCS6, STARD5, MNT, SNRPC, MSANTD4, SPATA2L, SLC20A2, RABGAP1L, PPP1R12B, KIF14, SLC25A25, RNF7, NCCRP1, C2CD5,
ATG2A, ABCG4, UPK2, ABTB3, SPAST, PRR14, G3BP1, COL16A1, SKA2, PRR11, DDX50, CHRNA4, CRYGS, CHCHD5, FAM228A, WDR7, SMIM24, NCAPD2, MRPL51, ING1, GNA12, DIXDC1, DHX32, ANAPC15, GABPA,
BRD2, ATP5PF, FRMPD1, YPEL5, PCBP4, ADNP, ADAMTSL5, ZMAT2, SLC1A7, GADD45A, ABLIM1, VPS29, RAD9B, IMPDH1, OSCP1, ZMPSTE24, PHF24, NAF1, PTPN6, WDR89, VTA1, NMBR, WFIKKN2, NRBF2, DUSP10,
ZMYM4, SND1, OR2B11, RAB3GAP2, ARL17B, ARL17A, ADAMTS6, ADAMTS17, TFB1M, NPAS2, GET3, AKT2, GNB1, ZNF302, TESK1, SLX1B, SLX1A, PCDHGC5, PCDHGC4, NAP1L1, BOLA2B, BOLA2, NREP, CDH2, XKR4,
TCF4, LARS1, MCRS1, ZMYND12, PPCS, CCDC30, RPL38, ARF4, SCAP, ZBTB24, TBCCD1, HAX1, DNAJB11, WFDC13, WFDC10B, TXNL1, VLDLR, NRL, KLK10, KAT6B, ITSN1, DCAF11, CRYZL1, PTPRG, OR1M1,
FBXO33, USP30, ZNF77, RD3, PABPN1, CLCN3, ADARB1, PDK2, MRPL4, TIMM21, RGR, PAH, LRIT1, FITM2, FBXO15, ASCL1, ZNF793, VPS39, VCP, NDUFV3, NOL6, ZNF565, ZNF146, RPL3, KITLG,
TMEM126A, SMC4, MT1M, MT1E, IFT80, FCRL1, CLASP2, CD200R1, ATG7, ZNF644, PLEKHA6, GGACT, PAFAH2, TEDC1, PNKP, EEF2, CRIP1, CEMP1, BORCS7, TRAM2, QRFP, OS9, NDUFAF5, ESF1, C15orf61,
SNX17, IDI2, GRIN3B, EIF2B4, CHPF2, ABCF2, SCHIP1, TRMT2A, RANBP1, POLG, LINGO3, ZNF43, SLC33A1, DNAJC1, CCDC47, CRX, AMPD3, HCAR3, QTGAL, ZNF749, TCTN3, GPRC5C, ZHX1-C8orf76, ZHX1, SUPT7L,
SLC4A1AP, RAD52, PDE6B, NDUFAF1, ARHGEF18, USP39, SYVN1, C2orf68, BOLA2-SMG1P6, UVRAG, SORBS2, NLK, ANXA7, ZNF713, LHX2, GABRA1, APMAP, ZNF428, WDR75, PAN2, MAP1B, IL23A, HNRNPH2, RNF5, AGPAT1,
FDXR, RECQL, PSMC1, NDUFB2, GOLT1B, SSBP3, NFAM1, LACTBL1, AP3M2, RPL23A, RAB34, NUP58, NUP42, CYFIP2, CIDEC, SULT2B1, SLC39A6, POC5, IFT81, GPX7, TACC2, SUGT1, PNPT1, PDCD7, MYCL,
RIPOR2, RGS9BP, NEBL, ANKRD27, TPGS1, SLC35B1, CLK1, ACIN1, EDDM13, ILF2, OGDHL, CENPF, CCDC61, RAP2B, POLR2J3, SESN1, PGP, ENSA, DHX8, BRICD5, EIF2AK3, TMEM70, PCNX4, ELOC, TPPP,
TOMM20, HAPSTR1, SVIL, SLC60A2, HACL2, CWF19L1, STRIP1, SCNM1, LYSMD1, GRIK4, FGFBP3, DCTN4, SETDB1, MLH1, HNRNPH1, EPM2AIP1, DUSP7, CDK5RAP2, ZWINT, WDR20, SMUG1, RPL30, PRPF8, HSPA9, HSP90AA1,
FAM162A, CDK5RAP3, CDC42EP2, MIX23, AQP1, RFC3, OTUD6B, OGA, CUL2, WWP1, MCM9, XRCC1, PINLYP, PCGF5, NHP2, TBC1D9, PRICKLE2, NDUFA6, KCNAB2, CLPTM1, ZBTB5, YOD1, SPRED1, PFKFB2, C2CD2,
MOCS1, DENND2B, PLEKHH3, CNTNAP1, CCR10, ATF6, TBC1D10B, RALGAPB, MYL11, ZNF737, TRIM39-RPP21, TRIM39, MZF1, KCNMB2, FNDC3A, CFAP36, C1QTNF4, PTP4A1, CSTF3, SYBU, PTCH1, ZNF326, KIFBP, FAM174A, ZNF768,
RPS6KA2, OSTF1, NMRK1, MYT1, MFF, BSDC1, USP16, TYRO3, TCFL5, RTN4IP1, QRSL1, PPP6R1, MXD4, ZNF410, POLDIP3, PCNA, MARS2, GNAI2, CEP63, CDS2, CD19, ANAPC13, TAF12, RIOK2, PLA2G4C,
NAIF1, CPEB2, CNOT3, NFXL1, BATF2, LINGO1, FAM78B, ZMYND19, TMEM230, RIOK3, PNRC1, GAGE12H, GAGE12G, GAGE12F, GAGE12E, GAGE12D, GAGE12C, PER1, NT5DC2, HNRNPUL1, ACVR1, ZCCHC18, UBQLN1, RPTOR, PDGFB,
ARID1A, AKR1B1, UBE2Q1, MFSD1, KIFC1, LENG1, PDZRN3, DYNLRB2, CEBPE, HEATR4, FRMPD4, COMMD4, ARHGAP4, SMIM38, SASS6, PCNX3, MAP3K11, FBXO30, SIN3A, PLD3, HMGB2, GAN, DNAJC16, CASP9, AARSD1,
SZT2, MIA2, MED8, MCCC1, CCDC141, ZNF789, ZCCHC14, RAB11FIP3, PSMC3, LINS1, ASB7, SPMAP2, PHC2, SEPSECS, HNRNPD, TPD52, CORO2B, XKR7, THG1L, SPNS1, MON1B, FRAT1, TYK2, TTLL6, SLAMF8,
MLLT3, GID4, ATPAF2, PRX, POLR2H, CLCN2, TRIM23, TRAPPC13, SHLD3, IVD, DHX16, WDPCP, RPL19, KLHDC4, HPCAL1, GCK, DPP9, CACNB1, RTTN, PRKD3, MBNL1, DUS2, DDX28, TMED2, PMS1,
ORMDL1, FBXW7, CABP5, ABR, ZNF106, SNAP23, PNO1, PIP4K2C, FAM32A, ANKRD39, TMEM39B, NUF2, GAGE7, GAGE6, GAGE5, GAGE4, GAGE12I, GAGE12B, BAG6, APOM, VPS50, TMEM60, PI4K2A, PHTF2, NOL4,
HEPACAM2, FBXO3, WWOX, TOMM6, SOX6, MYC, MRPS18C, MLF1, HELQ, GSN, GPX4, FOXR1, COL1A2, SRSF3, SLC6A9, CNOT8, CABP1, SGCE, PEG10, LAMC2, INTS5, DEF6, TPRX1, SUCLG1, SEMA4A,
PPIA, STPG1, QTRT2, NIPAL3, MYH7B, IQGAP2, IMPG2, GSS, CCDC191, RPL22, PPFIA2, LDAH, GTF2H5, ACADM, PROSER3, HSPB6, DAPK1, ZBTB18, HILPDA, CDCA8, AIRIM, TYW3, SC5D, MYO16, LRRC20,
KIAA1217, GAGE2C, GAGE2B, GAGE2A, DDX18, CRYZ, ANOS1, AGFG2, ACTA2, TDP1, TCTA, RHOA, EFCAB11, RAX2, MTUS2, MEF2D, ZNF513, VPS54, TSPAN31, TAGLN3, RPL27, RABL3, MPDU1, LOC100996842, GTF2E1
